# PARP2

Organism: Homo sapiens
Source: Enrichr library BioPlex 2017
Set type: proteins that physically interact with the named protein or belong to its complex
Resource: http://bioplex.hms.harvard.edu/

Genes (25):
- APLF (aprataxin and PNKP like factor)
- CD44 (CD44 molecule (IN blood group))
- CDX1 (caudal type homeobox 1)
- CETN1 (centrin 1)
- CHD1L (chromodomain helicase DNA binding protein 1 like)
- H2AX (H2A.X variant histone)
- H2BC1 (H2B clustered histone 1)
- H3C1 (H3 clustered histone 1)
- HMGN2 (high mobility group nucleosomal binding domain 2)
- LHX9 (LIM homeobox 9)
- MACROD1 (mono-ADP ribosylhydrolase 1)
- MACROH2A2 (macroH2A.2 histone)
- NAA40 (N-alpha-acetyltransferase 40, NatD catalytic subunit)
- POLB (DNA polymerase beta)
- RNF146 (ring finger protein 146)
- RPA2 (replication protein A2)
- RPA4 (replication protein A4)
- SDC1 (syndecan 1)
- SDC2 (syndecan 2)
- SPIN2B (spindlin family member 2B)
- VSX2 (visual system homeobox 2)
- WDR76 (WD repeat domain 76)
- XPC (XPC complex subunit, DNA damage recognition and repair factor)
- XRCC6 (X-ray repair cross complementing 6)
- ZNF428 (zinc finger protein 428)
